uncultured marine euryarchaeote: curated Gene Ontology annotations
Source: UniProt-GOA
Evidence codes: EXP inferred from experiment

long-chain-alcohol oxidase activity (molecular function, GO:0046577)
- A0A075HNX4 (Long-chain alcohol oxidase): enables, EXP PMID:34709726
